Organism: Homo sapiens
Source: DGIdb

Targets (10):
- SMAD3 (SMAD family member 3): DTC
- GMNN (geminin DNA replication inhibitor): DTC
- ATXN2 (ataxin 2): DTC
- CYP2C19 (cytochrome P450 family 2 subfamily C member 19): DTC
- PAX8 (paired box 8): DTC
- IDH1 (isocitrate dehydrogenase (NADP(+)) 1): DTC
- CYP2C9 (cytochrome P450 family 2 subfamily C member 9): DTC
- CYP3A4 (cytochrome P450 family 3 subfamily A member 4): DTC
- ATAD5 (ATPase family AAA domain containing 5): DTC
- NPSR1 (neuropeptide S receptor 1): DTC

Compound: TCMDC-123951
